Organism: Homo sapiens
Source: Probes & Drugs

Targets (11):
- KMT2A (lysine methyltransferase 2A): biochemical pActivity 4.4
- IMPA1 (inositol monophosphatase 1): biochemical pActivity 5.55
- ALDH1A1 (aldehyde dehydrogenase 1 family member A1): biochemical pActivity 4.85
- MEN1 (menin 1): biochemical pActivity 4.4
- KDM4E (lysine demethylase 4E): biochemical pActivity 5.4
- PLIN1 (perilipin 1): biochemical pActivity 5.48
- FFP: biochemical pActivity 4.4
- ABHD5 (abhydrolase domain containing 5, lysophosphatidic acid acyltransferase): biochemical pActivity 5.48
- MAPT (microtubule associated protein tau): biochemical pActivity 5.15
- LMNA (lamin A/C): biochemical pActivity 4.65
- PLIN5 (perilipin 5): biochemical pActivity 5.48

Compound: PD231393
